Organism: Homo sapiens
Source: ChEA3 tissue library, retina
Content: genes co-expressed with the factor in samples of this tissue

Co-expressed genes (300):
DIPK1A, PLTP, LHFPL6, NAGLU, PRSS33, FCGRT, GSX2, TMEM191A, CST3, CYP27A1, ACOX2, CDH3, TMEM151A, PDPN, LRRN2, KLK11, RFTN1, TYR, PODNL1, PTK2B, TPRN, SLC45A2, PMEL, NPC2, TMEM51,
SHISA5, SFRP5, ASAP3, CRISPLD1, NOG, CPZ, TSPAN15, FOLR1, ABHD4, TMEM125, ASPG, STIM1, BMF, RDH5, TSPAN10, CHID1, CNPY3, DAAM2, GPR143, TMEM255A, CBX3P7, ERF, ST3GAL4, C1QTNF5, PRDM16,
ITPKB, TMEM98, TPD52L1, TMEM205, ZMYND15, ATRAID, SLC16A14, TMEM109, PPFIBP2, BTC, CCNO, DPP7, ATP13A1, CLDN19, SIL1, PLCD1, PRMT6, AQP1, MYRF, TMEM35B, SCARB1, ASB12, OCA2, LGALS3BP, CDKN1C,
ABCB9, REEP5, PTGDS, IL17RE, CYB5R2, GAS2L1P1, G6PC3, CPVL, PSKH1, VGLL4, CLCN2, RGS14, SLC4A2, HACL2, TSKU, IFTAP, CD276, SLC2A1, TMEM139, KLHDC8B, LIPE, TMEM235, FAM234A, SLC29A4, PLD5,
KATNA1, MAN1C1, SLC22A8, PLXNB3, SLC19A1, SOX10, RENBP, ENTPD8, SLC7A8, RNF128, IL17RD, CA9, MFRP, LCN12, CSF1R, NPAS1, SERPINF2, TOM1, PIP5K1C, BMP7, BAIAP2, FAM174B, GPAA1, GLMP, COL8A2,
TTLL4, SOSTDC1, TNFRSF14, DUSP4, TMEM191B, RPRM, GSTP1, AC005682.6, INPP5K, CYB5D2, TREX1, DHRS3, BIRC7, SLC2A12, KCNQ4, TMEM147, SLC13A3, ACY1, SERPINF1, SEMA4A, PRKCQ, DOK7, AKT2, PLAC9, LRCOL1,
CHADL, SPNS1, RAB38, ZNF511-PRAP1, SLC5A6, SLC30A10, CCNP, MRPS18A, TMEM179B, CLIC6, SPNS3, PAK4, AC007325.2, ZDHHC1, GSTK1, SMIM43, ALG12, PLD3, ADAMTSL4, SNTA1, HSD17B2, NHERF1, TRPV4, PRAP1, SLC16A8,
DHCR7, ABHD14B, SLC35E4, ABR, MOCS1, RP11-3K24.1, VPS18, ACP2, IGFALS, CLTRN, TMEM86A, PIGS, ISOC2, COL9A3, UNC13D, SSNA1, PPIB, TM7SF2, FZD8, NMRK2, TXNDC11, ADRA2C, DVL3, TEX2, LMF1,
NUCB1, BAIAP2L2, GULP1, PAK6, PPP1R14A, SNRPGP3, C17orf107, LRRC20, DHRSX, SMIM1, COL9A2, TMEM117, SPNS2, UPK3A, HEXA, EPB41L4B, NANOS1, MGST2, SLC26A7, RTKN, MAN2A1, TFEB, CDK18, SLC18A3, HIGD2A,
CABCOCO1, FAAH, CSTB, LARGE2, MITF, CRB3, CERS1, BMP6, PLBD1, ABCA2, PI4K2A, NLRX1, ADAD2, CYTL1, FGFRL1, VASN, TNNC1, CNPY2, PTH, COQ8B, AC090505.5, CYP2W1, RPL37P15, DENND1C, SLC24A5,
SPATA20, HSPB3, CDO1, FBP2, FAM178B, WBP1L, ELN, CD79B, TRPC4, DNAJC4, ANAPC2, AGTRAP, TEX264, HACD1, PIK3R2, SPG21, TRIM47, IDH2, SFTPD, SDC2, SIRT2, ARSA, SSR4, SELENBP1, GPRC5C,
EMC10, ABCD1, PEX11G, CYB561D2, ALDH9A1, PYGM, TMEM132A, GDF1, DGCR6L, AMIGO3, TMEM150A, CCDC159, NECTIN2, BMP4, ARHGEF3, DAD1, CDH19, CARNS1, TMBIM4, OR51E2, TMEM164, NFIX, SYTL3, HORMAD2, GPR78

Transcription factor: HAND2 (heart and neural crest derivatives expressed 2)
